Regulator (lncRNA or gene): MTOR (mechanistic target of rapamycin kinase)
Species: Homo sapiens
Database: LncTarD

Negatively regulated targets (1):
- GAS5 (growth arrest specific 5): Prostate cancer, apoptosis process(+); Breast cancer, chemoresistance(-);apoptosis process(+); PMID 25650269, 24789445
